microRNA set: SH3GL3
Species: Homo sapiens
Database: miEAA, NPInter mature

microRNAs (106):
- hsa-miR-656-3p
- hsa-miR-4279
- hsa-miR-29b-2-5p
- hsa-miR-410-3p
- hsa-miR-369-3p
- hsa-miR-376a-3p
- hsa-miR-605-5p
- hsa-miR-634
- hsa-miR-300
- hsa-miR-520g-3p
- hsa-miR-583
- hsa-miR-214-3p
- hsa-miR-548n
- hsa-miR-762
- hsa-miR-4311
- hsa-miR-381-3p
- hsa-miR-382-3p
- hsa-miR-124-3p
- hsa-miR-323a-3p
- hsa-miR-31-3p
- hsa-miR-526b-3p
- hsa-miR-1283
- hsa-miR-29a-3p
- hsa-miR-384
- hsa-miR-20a-3p
- hsa-miR-519d-3p
- hsa-miR-29c-3p
- hsa-miR-573
- hsa-miR-550a-3p
- hsa-miR-136-3p
- hsa-miR-4310
- hsa-miR-377-3p
- hsa-miR-579-3p
- hsa-miR-1265
- hsa-miR-412-3p
- hsa-miR-466
- hsa-miR-524-3p
- hsa-miR-3189-3p
- hsa-miR-7-1-3p
- hsa-miR-205-3p
- hsa-miR-20b-3p
- hsa-miR-206
- hsa-miR-1245a
- hsa-miR-571
- hsa-miR-491-3p
- hsa-miR-761
- hsa-miR-655-3p
- hsa-miR-93-3p
- hsa-miR-128-3p
- hsa-miR-9-3p
- hsa-miR-106b-3p
- hsa-miR-106a-3p
- hsa-miR-376b-3p
- hsa-miR-3187-3p
- hsa-miR-1276
- hsa-miR-142-3p
- hsa-miR-485-3p
- hsa-miR-577
- hsa-miR-449c-3p
- hsa-miR-548l
- hsa-miR-133b
- hsa-miR-616-3p
- hsa-miR-548t-5p
- hsa-miR-149-3p
- hsa-miR-7-2-3p
- hsa-miR-362-3p
- hsa-miR-551b-3p
- hsa-miR-502-3p
- hsa-miR-520d-3p
- hsa-miR-198
- hsa-miR-500a-3p
- hsa-miR-506-3p
- hsa-miR-1322
- hsa-miR-1-3p
- hsa-miR-589-3p
- hsa-miR-3065-3p
- hsa-miR-133a-3p
- hsa-miR-18a-3p
- hsa-miR-613
- hsa-miR-520a-3p
- hsa-miR-3163
- hsa-miR-629-3p
- hsa-miR-3167
- hsa-miR-144-3p
- hsa-miR-548k
- hsa-miR-500b-5p
- hsa-miR-2278
- hsa-miR-548v
- hsa-miR-17-3p
- hsa-miR-4255
- hsa-miR-1179
- hsa-miR-340-3p
- hsa-miR-15b-3p
- hsa-miR-519e-3p
- hsa-miR-1284
- hsa-miR-664a-3p
- hsa-miR-23a-3p
- hsa-miR-520h
- hsa-miR-2110
- hsa-miR-4271
- hsa-miR-544b
- hsa-miR-525-3p
- hsa-miR-224-3p
- hsa-miR-361-3p
- hsa-miR-4297
- hsa-miR-196b-3p
